# IRF3 (interferon regulatory factor 3)

Organism: Homo sapiens
Source: ChEA3 tissue library, breast
Content: genes co-expressed with the factor in samples of this tissue

Co-expressed genes (300):
PTOV1, PNKP, SNRNP70, AP1G2, CLASRP, YJU2B, PCED1A, MZF1, LIME1, WASH3P, ZBTB48, PIDD1, SPPL2B, SIGIRR, TAFAZZIN, CHKB, ATG4B, FASTK, RHOT2, D2HGDH, PLA2G4B, ARHGEF1, NME3, TRMT2A, HEXD,
TMEM175, IDUA, ALDH16A1, RABEP2, ZNF692, WASH7P, TP53I13, FAM156B, SYMPK, WASHC1, DMPK, TNK2, APBB3, INTS11, INO80E, TTLL3, TYK2, CYBC1, FHIP2B, CPT1B, INAFM1, ZFTRAF1, CCS, SGSM2, CHKB-CPT1B,
NOXA1, WASH2P, PPP1R12C, TBC1D17, AGER, TNFRSF14, TMEM86B, TMEM259, C1orf159, MAPK8IP3, MAN2C1, KAT2A, FAM193B, PILRB, TCIRG1, TELO2, AGAP6, SLC25A29, ZNF444, TEPSIN, LRCH4, DMAP1, LMF1, AKAP17A, OGFR,
UCKL1, CDK5RAP3, MIB2, AKAP8L, PAXX, FAAH, HOOK2, AP000347.4, GIGYF1, HDAC10, SULT1A3, HSF4, RING1, FAAP100, ANAPC2, RFNG, CAPN10, CCNL2, ARFGAP1, DPP7, CNKSR1, ADCK5, NPIPB3, EML3, ANKRD13D,
CENPT, USP20, VPS9D1, STX4, KPTN, ZNF205, MYL5, SNAPC4, MIIP, DPH7, CCDC159, ABCA7, TAF1C, TRPM4, ACAP3, DCAF15, GLI4, DHX34, WASH6P, PPP1R16A, TRABD, YPEL3, ATP13A1, INPP5E, GMPPA,
ECHDC2, CRIPAK, ENKD1, RP11-231C14.4, ZNF276, RP11-274B21.3, SAP25, TUBGCP6, ATAD3B, MYO15B, AC093838.4, ZNF784, WDR6, MICAL1, TSC2, NPDC1, GSDMD, KIFC2, LENG8, MED25, CIAO3, WBP1, SSBP4, ZNF316, ZNF775,
ENGASE, STK25, NPIPA1, PPP6R2, ZNF862, NPIPB5, TRAPPC14, SIX5, GGA1, DGKQ, RTEL1, ARHGAP33, CDK10, MICALL2, CLCN7, RGL2, SF3A2, ZMIZ2, FO538757.1, RTEL1-TNFRSF6B, BICDL2, PIGQ, HGS, NEURL4, DTX3,
TRMT1, RHPN1, SHARPIN, SPRN, CFAP410, GABBR1, BICRA, E4F1, KMT2B, SAPCD1, PRKRIP1, ABHD17A, GRK2, AGAP4, MBD6, MAU2, DUS1L, TNFRSF25, CTD-2583A14.11, MTMR9LP, LZTR1, RHBDF1, RAB11FIP3, NISCH, LMF2,
CC2D1A, NEIL1, PICK1, NPEPL1, UBALD1, MCRIP1, BRF1, RNF31, TECPR1, PARP10, EPS8L1, PTPN6, ANO9, SH3GLB2, CAPN15, ZBTB17, PRR12, CLK2, TCEA2, SIRT6, SLX1A, ZNF865, AC138969.4, SPSB3, SH3GL1P3,
B4GALNT4, CRACR2B, TMEM198B, RP4-800G7.2, RAB4B, SLC38A10, PPP1R37, SHFL, CSAD, FAHD2CP, ARHGAP4, KCTD13, SLC12A9, ZNF580, HDAC7, CHTF18, SAMD10, RASSF7, HMG20B, GAK, TMC4, SCAF1, ACADVL, EVL, ABCB8,
SLC75A1, PLCB2, CCDC57, MROH1, POLM, FZR1, PHF1, CCDC88B, NAPRT, SCNN1D, HDHD3, GRAMD1A, ZNF653, SLC25A28, REX1BD, ROGDI, SHC2, POLRMT, METTL26, CABIN1, GPS1, ZSCAN18, PLXNB1, WDR90, TSPOAP1,
MTA1, METTL25B, RABL6, CROCC, P4HTM, FKBP8, ZNF446, HAGHL, COQ4, CPLX1, MATCAP1, VILL, FLYWCH1, FBXW5, RAB40C, PPOX, NOSIP, RNPEPL1, CEP131, ZC3H3, SARS2, NBEAL2, ADAMTS10, OBSL1, PRR22
